# PKP3

Organism: Homo sapiens
Source: miEAA, NPInter mature

microRNAs (2):
- hsa-miR-485-3p
- hsa-miR-6884-5p
